# immunodeficiency 29

Organism: Danio rerio
Source: Alliance of Genome Resources disease annotations
Evidence codes: IEA electronic annotation

A primary immunodeficiency disease characterized by undetectable IL12B secretion by leukocytes and increased susceptibility to intracellular bacterial infections that has material basis in homozygous or compound heterozygous mutation in the IL12B gene on chromosome 5q33.3.

Associated genes (2):
- il12ba (interleukin 12Ba): implicated via orthology, IEA based on IL12B (Hsa)
- il12bb (interleukin 12B, b): implicated via orthology, IEA based on IL12B (Hsa)

Identifier: DOID:0111950
Synonyms: IL12B deficiency; IMD29; immunodeficiency 29, mycobacteriosis; Mendelian susceptibility to mycobacterial diseases due to complete IL12B deficiency; Mendelian susceptibility to mycobacterial diseases due to complete interleukin 12B deficiency; MSMD due to complete IL12B deficiency
Parent terms: is a autosomal recessive disease; is a primary immunodeficiency disease
